GOBP_ENDOPLASMIC_RETICULUM_ORGANIZATION
Homo sapiens, MSigDB 2026.2.Hs, GO biological process

endoplasmic reticulum organization

Exact source: GO:0007029

Members (82):
ARL6IP1 ATL1 ATL2 ATL3 BAG6 BNIP1 CAMLG CAV2 CCDC47 CRYZL2P-SEC16B DMTN DOP1B EIF2AK3 EMC1 EMC10 EMC2 EMC3 EMC4 EMC6 EMC7 EMC8 EMC9 GAK GET1 GET3
GET4 JAGN1 LNPK LPCAT3 LRRK2 MAPK15 MMGT1 NCLN NOMO1 NOMO2 NOMO3 POLR2M RAB10 RAB18 RAB3GAP1 RAB3GAP2 RAB5IF REEP1 REEP2 REEP3 REEP4 REEP5 REEP6 RETREG3 RNF112
RTN1 RTN2 RTN3 RTN4 SEC16A SEC16B SEC61A1 SGTA SHTN1 SMPD4 SPTSSB STEEP1 STX18 TLE6 TMCC1 TMCO1 TMEM147 TMEM170A TMEM33 TOR1AIP2 TOR1B TRAM1 TRAM1L1 TRAM2 TRDN
UBL4A VAPB VCPIP1 WDR83OS WNK1 ZBED3 ZFYVE27
